Curated Gene Ontology annotations of one organism
Evidence codes: ISS sequence or structural similarity

calcium ion binding (molecular function, GO:0005509)
- P02626 (Parvalbumin alpha): enables, ISS

Organism: Amphiuma means
